PAX5 (paired box 5) (part 2 of 4)
Homo sapiens, UniBind robust binding sites

Method: ChIP-seq peaks with a well-placed motif match, within 1000 bases of a transcription start site; from most of the collection's experiments

Genes with a site, most supported first, continued:
ENSG00000289626, SUSD6, ADAM20P1, RBM25, ENSG00000258813, ENSG00000252839, ENSG00000258376, PTGR2, ENSG00000258653, ZNF410, EIF2B2, CIPC, ENSG00000259164, TMED8, SAMD15, ENSG00000259096, EFCAB11, ENSG00000259053, ENSG00000258446, TRIP11, ATXN3, LGMN, AL132642.1, DICER1, DICER1-AS1,
PAPOLA, ENSG00000260806, WDR25, DIO3, ENSG00000289049, WDR20, ZNF839, TRAF3, EIF5, ENSG00000291313, KLC1, ENSG00000270591, ENSG00000279140, TEX22, TEDC1, EMC4, DPH6, DPH6-DT, ENSG00000288808, BUB1B, CHAC1, EXD1, CHP1, OIP5, NUSAP1,
TMEM87A, GANC, PDIA3, CATSPER2P1, ELL3, SERF2, WDR76, CTDSPL2, ENSG00000259595, EIF3J, EIF3J-DT, SPG11, B2M, PATL2, DUT, DUT-AS1, GABPB1, ENSG00000244879, GABPB1-IT1, TMOD2, LYSMD2, AC026770.1, MAPK6, GNB5, ENSG00000259577,
PIGB, PIGBOS1, LINC03065, MINDY2, MINDY2-DT, PCLAF, ENSG00000259316, OAZ2, CLPX, DPP8, HACD3, MAP2K1, C15orf61, IQCH-AS1, MYO9A, HEXA, HEXA-AS1, ENSG00000260729, ADPGK, ADPGK-AS1, STOML1, AC090826.2, SEMA7A, UBL7, UBL7-DT,
ARID3B, AC100835.1, CLK3, CSK, NEIL1, ENSG00000275645, ETFA, TSPAN3, AC104758.2, ST20-MTHFS, ENSG00000288604, BCL2A1, LOC128071545, WHAMM, BTBD1, MIR4515, ENSG00000176700, PDE8A, ENSG00000291212, POLGARF, SEMA4B, FURIN, MAN2A2, ENSG00000258384, AC106028.2,
AC106028.4, NR2F2, LRRK1, CHSY1, FAM234A, NME4, AL023881.1, METTL26, MCRIP2, METRN, HAGHL, CIAO3, UNKL, NDUFB10, NTHL1, TSC2, ENSG00000289222, PAQR4, ENSG00000289281, ZNF200, LINC00921, ENSG00000290183, ZNF263, TIGD7, ZNF75A,
NAA60, ENSG00000263212, TRAP1, LOC105371062, PAM16, CDIP1, ALG1, NAGPA, RMI2, GSPT1, AC010333.1, MIR193BHG, BFAR, NDE1, RPS15A, KNOP1, IQCK, LYRM1, DCUN1D3, ERI2, ABCA15P, UQCRC2, AC092119.2, POLR3E, GGA2,
UBFD1, EARS2, PLK1, KDM8, CLN3, ENSG00000261832, ATXN2L, AC145285.3, SH2B1, TUFM, QPRT, HIRIP3, INO80E, ZNF48, ZNF764, ZNF688, AC002310.2, FBRS, SRCAP, SRCAP-AS1, MIR762HG, MIR4519, BCKDK, SIAH1, TENT4B,
LOC124900375, MT2A, RSPRY1, PSME3IP1, CIAPIN1, COQ9, USB1, ZNF319, CFAP20, ENSG00000260927, DYNC1LI2, DYNC1LI2-DT, CES4A, CBFB, PLEKHG4, CTCF, LOC100505942, TSNAXIP1, RANBP10, CENPT, NUTF2, SLC7A6, EXOSC6, DDX19A, DDX19A-DT,
FCSK, VAC14, CMTR2, LOC102723786, ZFHX3, GLG1, ZFP1, ENSG00000291051, GAN, ENSG00000289067, MPHOSPH6, ENSG00000261029, HSBP1, CDH13-AS2, ENSG00000288849, OSGIN1, MBTPS1, ENSG00000260018, TAF1C, ENSG00000261471, AC092275.1, COX4I1, EMC8, IRF8, AC092723.3,
ENSG00000260498, MVD, SNAI3-AS1, PIEZO1, ACSF3, VPS9D1, ZNF276, CENPBD1P, AFG3L1P, GEMIN4, DBIL5P, GLOD4, MRM3, CRK, MYO1C, SLC43A2, RPA1, SMYD4, HIC1, SMG6, SRR, CLUH, AC005696.1, CTNS, SHPK,
ENSG00000262304, EMC6, TAX1BP3, ARRB2, RNF167, SLC25A11, SPAG7, KIF1C, INCA1, NUP88, RPAIN, C1QBP, TXNDC17, KIAA0753, LOC122526780, BCL6B, DVL2, PHF23, SNORD118, SLC25A35, MYH10, CFAP52, STX8, TTC19, ZSWIM7,
NCOR1, ENSG00000278864, RAI1, GID4, ATPAF2, SMCR8, TOP3A, SHMT1, AC007952.4, SNORD3D, SPECC1, MAP2K3, LINC03146, LYRM9, ENSG00000266202, TMEM97, POLDIP2, VMA12, ENSG00000258924, AC010761.6, NEK8, TRAF4, AC010761.2, FAM222B, DHRS13,
NUFIP2, ENSG00000264435, ENSG00000290928, ENSG00000277511, RHOT1, RFFL, RAD51D, TAF15, AC015849.2, MYO19, AATF, DUSP14, ENSG00000289110, SYNRG, AC243585.2, SOCS7, CDK12, TOP2A, CCR7, ENSG00000279775, SMARCE1, AC073508.3, P3H4, CNP, RAB5C,
ENSG00000267261, ENSG00000267658, TUBG1, RETREG3, RPL27, G6PC3, HROB, UBTF, EFTUD2, DNAAF19, PLCD3, ACBD4, HEXIM2, ENSG00000224505, ENSG00000261575, ENSG00000291018, KPNB1, KPNB1-DT, CBX1, HOXB7, TMEM92-AS1, XYLT2, LUC7L3, TOB1, TOB1-AS1,
SPAG9, MBTD1, UTP18, SRSF1, ENSG00000266086, RAD51C, TEX14, IGBP1C, INTS2, STRADA, CCDC47, DDX42, SMARCD2, POLG2, DDX5, CEP95, SMURF2, LRRC37A3, GNA13, NOL11, BPTF, KPNA2, AC005332.4, ENSG00000290793, AC005332.1,
PRKAR1A, ABCA5, ENSG00000227036, COG1, NHERF1, ENSG00000266036, MIR3615, MRPL58, ATP5PD, KCTD2, NT5C, ENSG00000279035, MIF4GD, MIF4GD-DT, TMEM94, CASKIN2, TSEN54, ACOX1, TEN1, TEN1-CDK3, SPHK1, EIF5AP2, ENSG00000267676, SOCS3, SOCS3-DT,
USP36, EIF4A3, ENSG00000279259, AC120024.1, CHMP6, CEP131, ACTG1, ENSG00000289182, FAAP100, NPLOC4, TSPAN10, CCDC137, OXLD1, AC139530.1, ENSG00000262660, MRPL12, P4HB, ARHGDIA, HEXD, OGFOD3, WDR45B, ENSG00000279613, THOC1, ENSG00000263884, ENSG00000176912,
YES1, AP000894.4, NDC80, METTL4, AP005432.1, MPPE1, AP001269.4, ENSG00000267292, AFG3L2, PTPN2, LDLRAD4, RNMT, MIMS1, MC5R, ESCO1, ABHD3, RBBP8, AC090912.1, MIR4741, RNF125, ENSG00000263917, RNF138, ENSG00000265008, MAPRE2, CFAP53,
MBD1, MBD2, WDR7, NARS1, ENSG00000231544, PHLPP1, BCL2, KDSR, KDSR-DT, VPS4B, TMX3, CTDP1, CTDP1-DT, AC068473.5, ENSG00000282508, C2CD4C, MADCAM1, BSG, ENSG00000267751, PTBP1, ARID3A, TMEM259, RNU6-2, AC005256.1, KLF16,
MKNK2, PLEKHJ1, SF3A2, MIR6789, OAZ1, ENSG00000273734, GADD45B, SGTA, TLE6, MFSD12, AC005786.2, EEF2, TICAM1, ENSG00000239524, CATSPERD, LONP1, RFX2, TUBB4A, FCER2, MAP2K7, AC010336.1, TIMM44, AC010336.8, ELAVL1, ENSG00000289255,
ENSG00000279827, ENSG00000196605, DNMT1, MRPL4, PDE4A, KEAP1, DNM2, MIR638, TMED1, C19orf38, CARM1, SMARCA4, LDLR, ZNF653, ENSG00000267477, ECSIT, ZNF44, ZNF563, ENSG00000230310, DHPS, ENSG00000285589, FARSA, YJU2B, DCAF15, MISP3,
ASF1B, ADGRL1-AS1, DDX39A, DNAJB1, NDUFB7, SLC35E1, LOC105372295, TMEM38A, SIN3B, OCEL1, ANKLE1, ANO8, GTPBP3, MVB12A, AC010319.3, AC010319.5, COLGALT1, PIK3R2, ENSG00000268173, RAB3A, LSM4, UBA52, COPE, DDX49, ENSG00000064489,
RFXANK, ENSG00000213999, BORCS8, SUGP1, MAU2, GATAD2A, ENSG00000269274, ZNF430, ZNF675, RPSA2, LINC00662, LINC02987, POP4, CCNE1, URI1, DPY19L3, DPY19L3-DT, ENSG00000289378, CEBPG, GARRE1, UBA2, LOC124904695, LSR, TMEM147, TMEM147-AS1,
IGFLR1, WDR62, THAP8, ZNF146, ZNF565, ZFP82, ZNF420, AC010632.1, YIF1B, CATSPERG, SIRT2, NFKBIB, IFNL4P1, PAF1, MED29, ENSG00000288919, FBL, C19orf47, PRX, COQ8B, ITPKC, SNRPA, ACTMAP, HNRNPUL1, DMAC2,
ZNF574, PAFAH1B3, PRR19, ZNF575, IRGQ, ZNF428, SMG9, ZNF224, ZNF225-AS1, ZNF225, CEACAM16-AS1, ERCC1, DACT3, DACT3-AS1, SLC1A5, KPTN, ENSG00000268061, NAPA, BICRA, BICRA-AS2, CARD8, SPHK2, RPL18, NUCB1-AS1, LIN7B,
PPFIA3, C19orf73, SCAF1, PRMT1, PTOV1, PTOV1-AS1, NR1H2, ENSG00000142539, JOSD2, ZNF766, ZNF331, TSEN34, PPP6R1, TMEM238, ZNF580, CCDC106, ZNF787, ZNF8-ERVK3-1, ZNF8-DT, ZNF8, ERVK3-1, RPS5, MIR4754, SLC27A5, AC012313.9,
MZF1, TMEM18, TMEM18-DT, ENSG00000290112, AC007463.1, YWHAQ, HPCAL1, LOC101929691, PDIA6, DDX1, RDH14, CENPO, PTRHD1, CCDC121, GPN1, MRPL33, BABAM2, RBKS, PPP1CB, LOC100505774, YPEL5, GALNT14, MEMO1, HEATR5B, GPATCH11,
SULT6B1, CEBPZOS, CYP1B1-AS1, ATL2, SRSF7, GEMIN6, EML4, EML4-AS1, ZFP36L2, PPM1B, ENSG00000273106, ENSG00000285542, PREPL, CAMKMT, CALM2, ENSG00000273269, MSH2, FOXN2, LOC105374593, ACYP2, SNORA70B, XPO1, LOC107985767, ENSG00000289855, UGP2,
ENSG00000289943, SLC1A4, CEP68, LINC02245, LOC105369167, PPP3R1, PPP3R1-AS1, AAK1, GMCL1, PCBP1, PCBP1-AS1, C2orf42, TIA1, PCYOX1, SNRPG, SFXN5, ALMS1, ENSG00000285068, TET3, AC073046.1, WDR54, ENSG00000159239, C2orf81, LBX2, LBX2-AS1,
AUP1, HTRA2, KCMF1, MAT2A, PARTICL, GGCX, VAMP8, ENSG00000232504, POLR1A, PTCD3, MRPL35, KDM3A, RMND5A, RNF103-CHMP3, EIF2AK3, EIF2AK3-DT, FAHD2A, DUSP2, ANKRD39, UNC50, COA5, TSGA10, LIPT1, ENSG00000273155, REV1,
CNOT11, IL18R1, POU3F3, AC018730.1, NCK2, GCC2-AS1, ANAPC1, ZC3H6, POLR1B, ACTR3, AC110769.2, DBI, C2orf76, TMEM185B, TSN, MAP3K2, UGGT1, ENSG00000289982, SMPD4, MZT2B, PLEKHB2, SMPD4BP, MZT2A, MGAT5, R3HDM1,
ZRANB3, SPOPL, ENSG00000228043, NMI, FMNL2, ARL6IP6, PRPF40A, CYTIP, RBMS1, MIR4785, ENSG00000226072, MYO3B-AS1, GORASP2, DCAF17, METTL8, SLC25A12, SP3, ENSG00000289296, ZC3H15, FAM171B, HIBCH, NAB1, STAT1, HECW2, C2orf69,
LOC101927687, TYW5, MAIP1, NIF3L1, PPIL3, STRADB, TRAK2, ICA1L, RAPH1, METTL21A, FZD5, KANSL1L, AC006994.2, XRCC5, USP37, CNOT9, CFAP65-AS1, ANKZF1, ATG9A, DNPEP, DNPEP-AS1, GMPPA, AC053503.5, CT75, AP1S3,
MRPL44, DOCK10, COPS7B, EIF4E2, TIGD1, MIR5001, GIGYF2, SCLY, KLHL30, ASB1, AC016999.1, ANKMY1, CAPN10, CAPN10-DT, PPP1R7, PASK, ENSG00000233806, CSNK2A1, PSMF1, AL110114.1, FKBP1A, ENSG00000274322, MIR6869, PCED1A, VPS16,
PTPRA, LZTS3, ENSG00000289183, DDRGK1, ATRN, RNF24, RPL21P2, TMEM230, AL050403.2, ISM1, ESF1, NDUFAF5, SNRPB2, AL034428.1, SNX5, MGME1, PET117, CFAP61, CRNKL1, XRN2, AL117332.1, NXT1, LINC01431, GZF1, ACSS1,
ENTPD6, PYGB, ABHD12, GINS1, NANP, ZNF337-AS1, ID1, ENSG00000289875, NOL4L, ZNF341, LOC124904890, AHCY, PIGU, TRPC4AP, CEP250, ROMO1, NFS1, SCAND1, AAR2, TGIF2, TGIF2-RAB5IF, RAB5IF, SAMHD1, TTI1, RPRD1B,
ACTR5, PPP1R16B, DHX35, ENSG00000261431, AL023803.3, ZHX3, SRSF6, ENSG00000288000, PCIF1, AL162458.1, RPL13P2, RNU6-497P, ENSG00000215448, DDX27, SLC9A8, RNF114, PEDS1-UBE2V1, PEDS1, AL161937.1, PARD6B, ADNP, BCAS1, AURKA, CSTF1, RTF2,
RBM38, ZBP1, STX16, STX16-NPEPL1, ENSG00000225978, HAR1B, ENSG00000274915, RTEL1, ARFRP1, ZGPAT, ENSG00000273154, ENSG00000268858, ENSG00000290226, UCKL1, NRIP1, MRPL39, CCT8, ENSG00000156273, URB1, ENSG00000256073, TMEM50B, SON, SLC5A3, MRPS6, ENSG00000272657,
CLDN14-AS1, ENSG00000289221, HLCS, AP001432.1, VPS26C, AP001412.1, DYRK1A, BRWD1, ENSG00000255568, ZBTB21, ZNF295-AS1, WDR4, PKNOX1, UBE2G2, ENSG00000236519, SLX9, LINC01547, ENSG00000288885, AC016026.2, UFD1, CDC45, TBX1, DGCR8, MED15, SNAP29,
PI4KA, CRKL, IGLC1, GUSBP11, ENSG00000290440, SLC2A11, AP000350.5, CRYBB3, ENSG00000275942, ENSG00000277941, GAS2L1, CASTOR1, DEPDC5, ENSG00000285404, ENSG00000230866, TOM1, AL008635.1, FOXRED2, EIF3D, SLC16A8, JOSD1, LOC107985563, SYNGR1, TNRC6B, SLC25A17,
PHF5A, ACO2, POLR3H, PMM1, C22orf46P, CCDC134, SREBF2, TNFRSF13C, CENPM, ARFGAP3, TTLL1, MCAT, TTLL12, PARVB, LOC730668, GTSE1, GTSE1-DT, ENSG00000226954, ZBED4, BX539320.1, MIR6821, TRABD, MAPK11, DENND6B, SCO2,
CIMAP1B, CRBN, ITPR1, ITPR1-DT, THUMPD3, AC026191.1, BRPF1, OGG1, JAGN1, TATDN2, ENSG00000289763, MKRN2, RAF1, ENSG00000290072, NUP210, NR2C2, FGD5-AS1, MRPS25, SH3BP5, BTD, ANKRD28, SGO1, ENSG00000231304, C11orf98P3, RPL15,
TOP2B, MIR4442, AZI2, ZCWPW2, ENSG00000283563, CNOT10, CRTAP, UBP1, CLASP2, PDCD6IP, PDCD6IP-DT, AC104850.2, EIF1B, ENTPD3-AS1, CTNNB1, SEC22C, NKTR, ABHD5, ZNF501, KIAA1143, KIF15, LARS2, LIMD1, SACM1L, ENSG00000230530,
FYCO1, ENSG00000288717, NBEAL2, DHX30, CCDC51, TMA7, ENSG00000164053, AC134772.1, SHISA5, NCKIPSD, WDR6, USP19, RHOA, TCTA, ENSG00000290318, IP6K1, RBM6, SEMA3B, MIR6872, HEMK1, TEX264, LOC124906237, PARP3, RRP9, GLYCTK,
GNL3, PBRM1, SFMBT1, ENSG00000280417, ARHGEF3, IL17RD, PXK, PTPRG, ATXN7, PSMD6, LRIG1, EOGT, ENSG00000244513, FOXP1, ENSG00000270562, LINC00877, CRYBG3, ENSG00000282527, RIOX2, CLDND1, CLDND1-AS1, CEP97, NAA50, AC093010.2, TMEM39A,
POGLUT1, ADPRH, ENSG00000272967, GSK3B-DT, ENSG00000242613, RABL3, GTF2E1, SLC41A3, SEC61A1, EEFSEC, RUVBL1, RAB7A, RPL32P3, STAG1, STAG1-DT, NCK1, RASA2, GK5, XRN1, ATR, PLS1, CHST2, DIPK2A, PLSCR1, COMMD2,
RNF13, ERICH6, ERICH6-AS1, MBNL1, MBNL1-AS1, ENSG00000289885, RSRC1, MFSD1, AC080013.5, NMD3, TERC, Telomerase-vert, PRKCI, TBL1XR1, MFN1, DCUN1D1, FAM131A, TMEM41A, TMEM41A-DT, DNAJB11, TBCCD1, EIF4A2, AC112907.3, ST6GAL1, BCL6,
ENSG00000289331, ENSG00000290021, LOC102724877, XXYLT1-AS1, ACAP2, TNK2, TFRC, DYNLT2B, TM4SF19-AS1, ENSG00000272741, FBXO45, WDR53, PIGZ, AC024560.1, AC024560.5, ENSG00000226435, ENSG00000291192, UVSSA, SLBP, NELFA, NOP14, GRK4, STX18, STX18-AS1, MRFAP1L2,
LINC02482, BLOC1S4, WDR1, ENSG00000289865, BOD1L1, MIR5091, CPEB2-DT, LCORL, ATP5MGP3, AC133961.1, TBC1D19, ARAP2, PGM2, UGDH, UGDH-AS1, PDS5A, LOC124900183, ATP8A1, FRYL, AC104066.4, TMEM165, SRD5A3-AS1, EXOC1, CEP135, AASDH,
ENSG00000269921, REST, POLR2B, NOA1, AC009570.1, DCK, NUP54, ENSG00000286074, CNOT6L, BMP2K, BMP2K-DT, ANTXR2, HNRNPD, ENSG00000272677, ENOPH1, HNRNPDL, KLHL8, ABCG2, HERC6, HERC5, H2AZ1, ENSG00000245322, SLC39A8, NFKB1, AF213884.3,
CISD2, CXXC4-AS1, GSTCD, INTS12, HADH, CYP2U1-AS1, AP1AR, ENSG00000260526, NEUROG2-AS1, ANK2, SEC24D, ARLN, MAD2L1, ENSG00000250938, ANXA5, SPRY1, PLK4, MFSD8, ABHD18, RAB33B, RAB33B-AS1, MAML3, IL15, ANAPC10, ABCE1,
ENSG00000285713, OTUD4, ENSG00000151611, ARHGAP10, FBXW7, ENSG00000248571, ETFDH, C4orf46, TMEM192, KLHL2, CLCN3, SPATA4, SPCS3, SPCS3-AS1, ENSG00000289149, AGA, CDKN2AIP, ING2-DT, CCDC110, CYP4V2, FLJ38576, LRRC14B, ENSG00000248925, PDCD6, PDCD6-AHRR,
ENSG00000188002, SDHAP3, LOC124901165, AC010634.1, MARCHF6, MARCHF6-DT, PDZD2, MTMR12, TTC23L, TTC23L-AS1, SKP2, LMBRD2, SLC1A3, NUP155, TTC33, OXCT1, ENSG00000248668, ANXA2R-AS1, TMEM267, AC114956.3, PAIP1, ENSG00000224993, AC122694.1, PELO-AS1, CDC20B,
MIR449C, MCIDAS, PLPP1, ANKRD55-AS1, SETD9, AC008937.1, KIF2A, ENSG00000288643, SREK1, AC025442.1, PIK3R1, SLC30A5, MARVELD2, OCLN, MCCC2, MRPS27, HEXB, ENC1, WDR41, TBCA, SCAMP1, SCAMP1-AS1, COX7C, AC123595.1, AC123595.2,
NR2F1, GGCTP1, PCSK1, LNPEP, RIOK2, AC008883.3, PJA2, TSLP, CAMK4, DCP2, YTHDC2, TICAM2, ENSG00000249249, ATG12, AP3S1, COMMD10, ENSG00000271918, CSNK1G3, ENSG00000288766, ENSG00000290020, FNIP1, ENSG00000273217, ENSG00000279584, SLC22A5, MIR3936HG,
LINC02863, KIF3A, HSPA4, ENSG00000279691, AC113410.4, VDAC1, AC008608.2, SAR1B, PCBD2, ENSG00000279799, HNRNPA0, PKD2L2, ENSG00000250159, CDC25C, KDM3B, ENSG00000289267, EGR1, MATR3, RNU5B-4P, IK, NDUFA2, MIR3655, NR3C1, AC008652.1, ABLIM3,
CD74, RPS14, CLINT1, UBLCP1, ENSG00000288764, PWWP2A, PTTG1, MAT2B, STK10, LOC105377730, ENSG00000289170, ATP6V0E1, FAF2, N4BP3, RMND5B, NHP2, ENSG00000289726, HNRNPH1, HMGB3P22, MRNIP, MRNIP-DT, MGAT1, ENSG00000280161, LINC00847, HEIH,
ENSG00000250900, ENSG00000233937, TRIM52, ENSG00000248275, DUSP22, ENSG00000287265, EXOC2, ENSG00000271727, AL357054.4, WRNIP1, BPHL, PRP4K, AL138831.1, CDYL, LYRM4, SSR1, SMIM13, LOC100130357, SIRT5, NOL7, ENSG00000261071, JARID2, ENSG00000271888, DTNBP1, ATXN1,
ENSG00000229931, KIF13A, NHLRC1, DEK, ALDH5A1, RIPOR2, LINC02980, H3C2, ENSG00000234816, H2BC3, H4C3, H2AC7, H2BC7, ENSG00000282988, BTN3A2, HCG11, ABT1, H4C9, ENSG00000290032, ENSG00000290009, ZNF391, ZSCAN26, ENSG00000276302, ZSCAN31, ENSG00000289467,
ENSG00000290051, ENSG00000224157, POLR1H, POLR1HASP, ENSG00000278773, LINC02569, PRR3, GNL1, ABCF1, ENSG00000290047, C6orf136, VARS2, HCG27, AL662844.4, MICB-DT, PRRC2A, ENSG00000289375, DDAH2, ENSG00000289829, NEU1, PPT2, BRD2, HSD17B8, ENSG00000288879, SMIM29,
SMIM29-AS1, NUDT3, ILRUN-AS1, CLPSL2, SRPK1, CDKN1A, DINOL, RNF8, MDGA1, ZFAND3, ZFAND3-DT, BTBD9, SAYSD1, CCND3, PPP2R5D, PPP2R5D-DT, RRP36, ZNF318, ENSG00000287055, XPO5, POLH, MAD2L1BP, VEGFA, AL136131.3, ENSG00000231881,
NFKBIE, SUPT3H, ELOVL5, LRRC1, LRRC1-DT, DST, KIAA1586, BAG2, ENSG00000226803, LINC00680, LOC101927293, ENSG00000283352, SMAP1, CGAS, MTO1, SLC17A5, COX7A2, SENP6, MYO6, HMGN3, HMGN3-AS1, ENSG00000213204, CFAP206, RNGTT, ENSG00000289931,
MDN1, ENSG00000289988, COQ3, USP45, PRDM1, MTRES1, SOBP, SNX3, ENSG00000286562, CD164, AL359711.2, ZBTB24, FIG4, AK9, CDK19, DSE, MCM9, AL137009.1, ENSG00000286299, HDDC2, NCOA7, RNF146, EPB41L2, HBS1L, LOC124901405,
PEX7, CCDC28A, CCDC28A-AS1, VTA1, NMBR, HIVEP2, PLAGL1, STX11, FBXO30, EPM2A-DT, PPIL4, GINM1, LRP11, RAET1E-AS1, RAET1K, PLEKHG1, AL450344.3, SCAF8, SNX9, DYNLT1, RSPH3, TAGAP-AS1, LOC124901449, SOD2, WTAP,
QKI, SFT2D1, LOC100289495, RNASET2, ENSG00000217447, WDR27, C6orf120, ENSG00000285733, AL354892.1, AL354892.2, DNAAF5, PRKAR1B, ADAP1, CHLSN, ZFAND2A, ZFAND2A-DT, IMMP1LP3, SNX8, IQCE, AC072054.1, RNF216P1, WIPI2, MIR589, FBXL18, FSCN1,
RNF216, AIMP2, PMS2, USP42, DAGLB, INTS15, ZNF12, C1GALT1, MIOS, ENSG00000272894, TMEM106B, AHR, LOC101927609, ENSG00000283321, CDCA7L, MALSU1, ENSG00000289109, FAM221A, AC006026.3, PALS2, SNX10, LINC02981, HOXA-AS3, HIBADH, GARS1,
ENSG00000196295, LSM5, HERPUD2, HERPUD2-AS1, MPLKIP, SUGCT, STK17A, DBNL, ENSG00000288746, SNHG15, CCM2, SEPTIN7P2, ENSG00000291208, IKZF1, SEC61G, SEC61G-DT, LANCL2, MRPS17, NIPSNAP2, SUMF2, GUSB, KCTD7, ENSG00000284461, RABGEF1, AC027644.3,
TMEM248, AUTS2, BAZ1B, LAT2, RFC2, RCC1L, POR, MIR4651, STYXL1, MDH2, YWHAG, ENSG00000273341, PHTF2, TMEM60, DMTF1, DMTF1-AS1, ABCB4, CYP51A1, CYP51A1-AS1, FAM133B, GNG11, CASD1, SLC25A13, SDHAF3, ASNS,
ZNF789, MBLAC1, AC073842.2, TRAPPC14, PVRIG, POP7, SRRT, UFSP1, NAPEPLD, PSMC2, ENSG00000235354, SRPK2, NAMPT, NAMPT-AS1, BCAP29, AC004839.2, DOCK4, ZNF277, TES, CAV1, ENSG00000004866, HILPDA, HILPDA-AS1, ENSG00000273184, IRF5,
SMKR1, UBE2H, ENSG00000244036, LINC-PINT, MKLN1, MKLN1-AS, EXOC4, BPGM, TMEM140, CYREN, AC083862.3, CNOT4, LUC7L2, PARP12, SLC37A3, NDUFB2, NDUFB2-AS1, DENND11, TPK1, EZH2, ENSG00000286171, AC073140.2, PDIA4, GIMAP8, FASTK,
RHEB, NOM1, NCAPG2, DYNC2I1, MCPH1, MCPH1-DT, MFHAS1, PPP1R3B, ENSG00000248538, FAM167A, FDFT1, VPS37A, CNOT7, FHIP2B, POLR3D, MIR320A, CHMP7, EXTL3, EXTL3-AS1, SARAF, AC044849.1, GSR, UBXN8, POFUT3, MAK16,
TTI2, SNORD13, PLPBP, BAG4, LSM1, NSD3, AC087623.2, TACC1, GPAT4, ENSG00000253133, VDAC3, FNTA, LOC100420532, MCM4, PRKDC, LINC02947, PCMTD1, ENSG00000228801, ATP6V1H, TGS1, TMEM68, ENSG00000287301, NSMAF, AC068389.1, GGH,
PDE7A, ENSG00000272192, RRS1, RRS1-DT, ENSG00000245910, CSPP1, COPS5, TRAM1, LACTB2-AS1, LACTB2, XKR9, ENSG00000285579, STAU2, IL7, ENSG00000285744, TPD52, ZBTB10, AC009812.1, AC012533.1, PAG1, FABP5, E2F5, AC011773.1, ENSG00000260493, CA13,
ENSG00000258256, RMDN1, OSGIN2, NBN, TMEM64, LOC124906712, OTUD6B, OTUD6B-AS1, INTS8, NDUFAF6, MIR3150BHG, MIR3150A, MIR3150B, PTDSS1, MTDH, AP002982.2, OSR2, AC016877.3, ANKRD46, PABPC1, SLEAR, UBR5, ENSG00000253923, ATP6V1C1, AP003550.1,
EIF3E, EBAG9, EBAG9UORF, AC016405.2, C8orf76, ZHX1, TRIB1, PCAT2, MYC, PVT1, MIR1204, EFR3A, ZFAT, ENSG00000280326, PTK2, DENND3, DENND3-AS1, THEM6, LNCOC1, AC108002.1, ENSG00000272172, GSDMD, LOC100310756, EEF1D, TIGD5,
PLEC, GRINA, SHARPIN, MAF1, DGAT1, FBXL6, SLC52A2, VPS28, SMARCA2, RFX3, ENSG00000232104, ENSG00000288963, RIC1, INCR1, LINC02851, KDM4C, PSIP1, DENND4C, FOCAD, FOCAD-AS1, IFT74, PLAA, C9orf72, DNAJA1, APTX,
CHMP5, BAG1, CCDC107, RMRP, TMEM8B, HINT2, GNE, RNF38, GRHPR, EXOSC3, RNA5SP283, LINC01410, AL512625.3, ENSG00000184523, AL512625.2, PIP5K1B, TJP2, CARNMT1, GCNT1, TLE4, AGTPBP1, TUT7, SECISBP2, SYK, ENSG00000289123,
IARS1, IPPK, SUSD3, NINJ1, AL161729.1, ERCC6L2-AS1, ERCC6L2, AL133477.2, ZNF367, TRMO, AL499604.1, ANP32B, NANS, ANKS6, NR4A3, TEX10, ALDOB, ENSG00000270982, SMC2, FSD1L, RAD23B, PALM2AKAP2, TXN, ECPAS, UGCG,
PTBP3, ALAD, PSMD5, LHX6, PDCL, RC3H2, NR6A1, RABEPK, DPM2, SLC25A25, NAIF1, PTGES2, PTGES2-DT, SLC27A4, LRRC8A, NTMT1, ASB6, C9orf78, USP20, SETX, GTF3C4, DDX31, TSC1, GFI1B, MIR548AW,
RALGDS, SURF4, STKLD1, SLC2A6, VAV2, ENSG00000238058, TMEM250, SNAPC4, ENTR1, INPP5E, SNHG7, CCDC183-AS1, PHPT1, ENSG00000288873, ENSG00000148362, SSNA1, ANAPC2, TMEM203, NDOR1, NELFB, EHMT1, ARRDC1-AS1, AP1S2, PPEF1, PDHA1,
CXorf58, APOO, KLHL15, DMD, CXorf38, USP9X, ZNF674-AS1, ZNF674, UBA1, HSD17B10, SNX12, PHKA1, ATRX, BTK, RPL36A, RPL36A-HNRNPH2, ARMCX1, TMSB15B, ENSG00000231728, ENSG00000288597, SLC25A53, DOCK11, CUL4B, XIAP, AIFM1,
AL139234.1, PHF6, MTM1, FUNDC2, MTND2P28, MTND1P23, ENSG00000228327, NOC2L, ISG15, HES4, AGRN, LOC100288175, AL645608.8, C1orf159, LINC01342, SDF4, B3GALT6, ACAP3, PUSL1, MXRA8, AURKAIP1, CCNL2, MRPL20-AS1, ATAD3B, TMEM240,
GNB1-DT, TMEM52, SKI, LOC124903824, PANK4, ENSG00000238164, TNFRSF14, ENSG00000289610, TPRG1L, AL513320.1, WRAP73, NPHP4, RPL22, ICMT, TNFRSF25, KLHL21, PHF13, CAMTA1, ENSG00000237436, CAMTA1-AS3, VAMP3, PER3, PARK7, RERE, ENO1,
ENO1-AS1, RN7SL451P, GPR157, H6PD, SPSB1, SLC25A33, TMEM201, PIK3CD-AS2, CLSTN1, CENPS, CENPS-CORT, AL139424.1, TARDBP, EXOSC10, ENSG00000230337, RNU5E-1, AL021155.5, KIAA2013, MFN2, AL096840.2, MIIP, TNFRSF8, RNU6-777P, VPS13D, PRDM2,
EFHD2, LOC124903852, CASP9, DNAJC16, FAM131C, CPLANE2, FBXO42, NECAP2, CROCCP3, ACTL8, ENSG00000158747, MICOS10, MICOS10-DT, ENSG00000270136, TMCO4, RNF186, UBXN10, PLA2G2C, MUL1, KIF17, USP48, CDC42, ENSG00000285752, ZBTB40, RPL11,
GALE, HMGCL, FUCA1, ENSG00000232298, STPG1, NIPAL3, ENSG00000284657, RSRP1, AL031432.3, TMEM50A, MTFR1L, AL020996.1, STMN1, MIR3917, CEP85, SH3BGRL3, HMGN2, ZDHHC18, WDTC1, ENSG00000224311, SYTL1, GPR3, AHDC1, FGR, IFI6,
STX12, PTAFR, AL353622.2, SNHG3, TRNAU1AP, AL360012.1, RNU11, GMEB1, PTPRU, AC092265.1, AL161638.2, ENSG00000284543, HCRTR1, COL16A1, TMEM39B, AL445248.1, MTMR9LP, ENSG00000290045, LCK, MARCKSL1, TSSK3, FAM229A, BSDC1, RBBP4, RNF19B,
TRIM62, ZSCAN20, RNA5SP42, NCDN, KIAA0319L, CLSPN, AL139286.2, ADPRS, TRAPPC3, THRAP3, MNMIP1, LSM10, ZC3H12A, LITATS1, GNL2, AL513220.1, EPHA10, SF3A3, UTP11, MACF1, BMP8B, LOC101929536, MFSD2A, PPT1, RLF,
AL031985.3, EXO5, ENSG00000238287, NFYC, CTPS1, SCMH1, SCMH1-DT, AC093151.8, ENSG00000204060, ENSG00000287587, P3H1, C1orf50, ENSG00000283580, TMEM269, ENSG00000288955, AL139289.3, CDC20, CDC20-DT, IPO13, ENSG00000288573, B4GALT2, CCDC24, DMAP1, TMEM53, ARMH1,
RNU5D-1, EIF2B3, LINC01144, TESK2, ENSG00000288208, ENSG00000281112, TMEM69, KLHL27, RAD54L, ENSG00000225779, ATPAF1, LINC00853, ENSG00000225506, CMPK1, FOXD2, TTC39A, KTI12, AL445685.1, ENSG00000285839, BTF3L4, ZFYVE9, RN7SL788P, TUT4, COA7, ZYG11B,
ZYG11A, ECHDC2, SCP2, MAGOH, MAGOH-DT, NDC1, IFT25, LRRC42, TCEANC2, TMEM59, MIR4781, SSBP3, TACSTD2, LINC02777, FGGY, NFIA, USP1, ALG6, ITGB3BP, EFCAB7, PGM1, ROR1, ENSG00000228056, JAK1, SLC35D1,
LRRC40, AL353771.1, LINC03102, ACADM, ENSG00000230863, AK5, MIGA1, RNA5SP21, SPATA1, GNG5, MCOLN2, DNAI3, SYDE2, ZNHIT6, HS2ST1, LINC01140, GBP1, ZNF326, ENSG00000228175, LINC02609, LINC02788, CDC7, RN7SL692P, DR1, ENSG00000223745,
ENSG00000224093, ABCD3, AC118469.2, CNN3, ENSG00000235501, TLCD4, TLCD4-RWDD3, RWDD3, RWDD3-DT, AC104453.1, FRRS1, AGL, TRMT13, SASS6, RTCA, ENSG00000224616, EXTL2, SLC30A7, DPH5, DPH5-DT, ENSG00000225938, RNPC3, RNPC3-DT, NTNG1, ENSG00000289612,
EEIG2, PRPF38B, ENSG00000290126, STXBP3, TMEM167B, TMEM167B-DT, ELAPOR1, CYB561D1, AMPD2, GSTM4, STRIP1, LOC105378895, KCNC4, KCNC4-DT, CHI3L2, RAP1A, WNT2B, CAPZA1, RNU7-70P, MOV10, PPM1J, ENSG00000261595, ENSG00000225650, NRAS, SLC22A15,
ATP1A1-AS1, PTGFRN, AL157904.1, TTF2, CD101-AS1, MAN1A2, WARS2, WARS2-AS1, PHGDH, RNVU1-17, ENSG00000290121, RNVU1-2A, ITGA10, ENSG00000280778, NBPF12, AC242426.2, ACP6, RNVU1-21, MIR5087, ENSG00000206828, LINC00869, H2BC18, H2BC20P, ENSG00000290792, H2AC20,
VPS45, ENSG00000285184, TARS2, ADAMTSL4, ARNT, PRUNE1, MINDY1, MLLT11, PIP5K1A, PSMB4, POGZ, MRPL9, OAZ3, THEM4, S100A11, S100A2, CHTOP, ENSG00000271853, AL162258.2, ILF2, DENND4B, ENSG00000289935, AL358472.4, JTB, JTB-DT,
TPM3, UBAP2L, LTAP1, TDRD10, SHE, KCNN3, ENSG00000289103, THBS3, MTX1, ENTREP3, CLK2, ASH1L, MSTO1, DAP3, YY1AP1, ENSG00000203761, RIT1, KHDC4, LMNA, TSACC, CCT3, MIR9-1HG, MEF2D, HDGF, AL590666.5,
ETV3, ENSG00000231700, SNHG28, LOC124904434, IGSF9, PIGM, KCNJ10, CD84, SLAMF1, USF1, PFDN2, NIT1, NDUFS2, SDHC, ENSG00000289141, ATF6, ATF6-DT, AL356441.1, ALDH9A1, ENSG00000215838, ENSG00000224358, LOC112268276, AL596087.3, ENSG00000234142, POGK,
ENSG00000272205, RCSD1, AL031733.2, ATP1B1, SCYL3, PRRC2C, DNM3, PIGC, ENSG00000236535, RABGAP1L-DT, MRPS14, ENSG00000260990, RASAL2, RASAL2-AS1, RALGPS2, AXDND1, AL160286.2, TOR1AIP2, LHX4, KIAA1614, STX6, RGS16, DHX9, ENSG00000287808, RGL1,
AL445228.1, EDEM3, RNF2, ENSG00000273004, ASPM, CRB1, NEK7, CAMSAP2, TMEM9, TNNI1, IPO9, IPO9-AS1, TIMM17A, RNPEP, KDM5B, ENSG00000228288, AC098934.4, MGAT4EP, CYB5R1, PPFIA4, SNRPE, GOLT1A, ENSG00000226330, MDM4, KLHDC8A,
SLC45A3, RAB29, SLC41A1, ENSG00000286619, RHEX, ENSG00000285417, IL19, YOD1, CR1L, CD46P1, CD46, ENSG00000203709, C1orf74, UTP25, RNU5A-8P, LINC00467, ENSG00000287033, NTRAS, ENSG00000233626, NENF, LOC105372906, ENSG00000224535, BATF3, NSL1, TATDN3,
FLVCR1, FLVCR1-DT, CENPF, KCTD3, TGFB2, ENSG00000232480, EPRS1, BPNT1, RAB3GAP2, DUSP10, ENSG00000227925, LOC105372984, TLR5, LOC124904522, TP53BP2, ENSG00000288999, SEPTIN7P13, ENSG00000291068, CNIH4, ENAH, ENSG00000289602, TMEM63A, ENSG00000213032, LINC01703, LIN9,
ITPKB, PSEN2, ENSG00000288674, JMJD4, SNAP47, MRPL55, IBA57-DT, H2BC27P, RNA5SP19, RHOU, GALNT2, PGBD5, LOC124904544, C1orf198, ENSG00000223393, TRIM67, GNPAT, FSAF1, EGLN1, TARBP1, ENSG00000289057, IRF2BP2, ENSG00000258082, AL732292.2, ARID4B,
GGPS1, TBCE, LYST, NID1, ERO1B, LGALS8, LGALS8-AS1, FH, OPN3, CHML, AL133390.1, EXO1, ENSG00000288723, MAP1LC3C, CATSPERE, SCCPDH, ZNF670-ZNF695, ZNF670, ZNF669, ENSG00000290683, ZNF496, ZNF496-DT, ENSG00000289728, ENSG00000226191, ENSG00000289367,
PGBD2, ZMYND11, LARP4B, PITRM1, KLF6, ENSG00000288755, TASOR2, KIN, ATP5F1C, USP6NL, USP6NL-AS1, CAMK1D, PRPF18, CDNF, HSPA14, MSANTD7, SUV39H2, ENSG00000272853, FAM171A1, RSU1, LOC105376435, VIM, STAM, STAM-DT, NSUN6,
ARL5B, BMI1, SPAG6, LOC124902392, PIP4K2A, OTUD1, AL512603.2, PRTFDC1, AL512598.1, ENSG00000285859, ENKUR, THNSL1, MASTL, YME1L1, ACBD5, SVIL, LOC105376478, ENSG00000289898, ZNF438, ZEB1, ZEB1-AS1, LOC124906892, EPC1-AS1, ENSG00000233825, CCDC7,
ENSG00000286409, PARD3, ENSG00000226386, CCNY, ENSG00000271335, MIR4683, ENSG00000287528, ZNF33A, ZNF37A, ENSG00000283930, BMS1, ENSG00000230555, ZNF487, AL137026.3, RASSF4, TMEM72-AS1, AL353801.3, MAPK8, AC068898.1, ERCC6, OGDHL, TIMM23B-AGAP6, TIMM23B, PARG, WASHC2A,
WASHC2EP, ASAH2B, AC022537.1, ZWINT, LOC124902546, UBE2D1, PHYHIPL, SLC16A9, CCDC6, ANK3, NRBF2, JMJD1C-AS1, AL133551.1, MYPN, SLC25A16, VPS26A, SUPV3L1, HK1, AIFM2, ENSG00000229097, PALD1, SGPL1, ENSG00000289738, ENSG00000279406, PSAP,
ASCC1, ANAPC16, ENSG00000280166, NUDT13, MRPS16, ENSG00000227540, ANXA7, USP54, NDST2, ENSG00000272916, CAMK2G, ADK, AP3M1, SAMD8, COMTD1, KCNMA1, POLR3A, RPS24, ZMIZ1-AS1, ZMIZ1, ZCCHC24, ENSG00000214695, ANXA11, ENSG00000226659, WAPL,
WAPL-DT, BMPR1A, AC067750.1, SHLD2, MIR4678, KLLN, MLDHR, ENSG00000237205, FAS, LIPA, HTR7, RPP30, PCGF5, BTAF1, HHEX, EXOC6, CYP26A1, NOC3L, HELLS, PDLIM1, ALDH18A1, TCTN3, CC2D2B, AL136181.1, TLL2,
TM9SF3, PIK3AP1, LCOR, LOC112268065, ARHGAP19, ARHGAP19-SLIT1, FRAT2, ENSG00000225850, MMS19, UBTD1, MORN4, AVPI1, MARVELD1, HPS1, HPS1-AS1, ENSG00000289758, DNMBP, CWF19L1, SCD, ENSG00000231188, HIF1AN, MRPL43, TWNK, SFXN3, PDZD7,
KAZALD1, BTRC, FGF8, HPS6, ELOVL3, FBXL15, CUEDC2, C10orf95, C10orf95-AS1, TRIM8, ARL3, SFXN2, BORCS7, ENSG00000270316, AL358790.1, NT5C2, INA, MIR1307, GSTO2, MIR4482, ADD3, ADD3-AS1, SMNDC1, LOC105378482, SMC3,
RBM20, ENSG00000203497, SHOC2, BBIP1, ADRA2A, GPAM, ENSG00000233547, HABP2, ADRB1, CCDC186, MIR2110, ABLIM1, FHIP2A, MIR3663HG, MIR3663, RAB11FIP2, CASC2, DENND10, PRDX3, GRK5, INPP5F, MCMBP, ENSG00000226864, NSMCE4A, IKZF5
